pulmonary valve stenosis
Rattus norvegicus, Rat Genome Database disease ontology annotations

The pathologic narrowing of the orifice of the PULMONARY VALVE. This lesion restricts blood outflow from the RIGHT VENTRICLE to the PULMONARY ARTERY. When the trileaflet valve is fused into an imperforate membrane, the blockage is complete.

Identifier: DOID:6420
Synonyms: Pulmonary Stenose; pulmonary stenoses; Pulmonary Stenosis; Pulmonary Valve Stenoses; Pulmonic Stenoses; pulmonic stenosis
Parent terms: is a pulmonary valve disease; is a Ventricular Outflow Obstruction
Child terms with annotated genes: Watson syndrome (1); Noonan syndrome with multiple lentigines (6); tetralogy of Fallot (71); Retinal Arterial Macroaneurysm with Supravalvular Pulmonic Stenosis (1); Keutel Syndrome (1)
Evidence codes: ISO sequence orthology

Genes annotated directly (47):
- Ankrd11 (ankyrin repeat domain 11): ISO from ClinVar PMID:28492532
- Asxl1 (ASXL transcriptional regulator 1): ISO from ClinVar PMID:25741868
- Braf (B-Raf proto-oncogene, serine/threonine kinase): ISO from ClinVar PMID:16439621
- Ccdc186 (coiled-coil domain containing 186): ISO from ClinVar PMID:33259146
- Cdk13 (cyclin-dependent kinase 13): ISO from ClinVar PMID:25741868
- Col11a1 (collagen type XI alpha 1 chain): ISO from ClinVar PMID:16199547
- Col3a1 (collagen type III alpha 1 chain): ISO from ClinVar PMID:25741868
- Crebbp (CREB binding lysine acetyltransferase): ISO from ClinVar PMID:25741868
- Dnah5 (dynein, axonemal, heavy chain 5): ISO from ClinVar PMID:11788826
- Fas (Fas cell surface death receptor): ISO from ClinVar PMID:28492532
- Fbn1 (fibrillin 1): ISO from ClinVar PMID:21683322
- Flna (filamin A): ISO from ClinVar PMID:23032111
- Foxp3 (forkhead box P3): ISO from ClinVar PMID:28492532
- Gata4 (GATA binding protein 4): ISO from ClinVar PMID:18055909
- Gata6 (GATA binding protein 6): ISO from ClinVar PMID:25741868
- Gnb1 (G protein subunit beta 1): ISO from ClinVar PMID:25741868
- Hcfc1 (host cell factor C1): ISO from ClinVar PMID:28492532
- Impdh2 (inosine monophosphate dehydrogenase 2): ISO from ClinVar PMID:25741868
- Kdm6b (lysine demethylase 6B): ISO from ClinVar PMID:25741868
- Kras (KRAS proto-oncogene, GTPase): ISO from ClinVar PMID:16474405
- Lztr1 (leucine zipper like post translational regulator 1): ISO from ClinVar PMID:24362817
- Myh11 (myosin heavy chain 11): ISO from ClinVar PMID:25741868
- Myo15a (myosin XVA): ISO from ClinVar PMID:21917145
- Naa15 (N(alpha)-acetyltransferase 15, NatA auxiliary subunit): ISO from ClinVar PMID:25741868
- Nono (non-POU domain containing, octamer-binding): ISO from ClinVar PMID:31883306
- Notch2 (notch receptor 2): ISO from ClinVar PMID:16773578
- Nsd1 (nuclear receptor binding SET domain protein 1): ISO from ClinVar PMID:15742365
- Pigq (phosphatidylinositol glycan anchor biosynthesis, class Q): ISO from ClinVar PMID:16199547
- Pik3ca (phosphatidylinositol-4,5-bisphosphate 3-kinase, catalytic subunit alpha): ISO from ClinVar PMID:25741868
- Ppp1cb (protein phosphatase 1 catalytic subunit beta): ISO from ClinVar PMID:25741868
- Ptpn11 (protein tyrosine phosphatase, non-receptor type 11): ISO from ClinVar PMID:11704759
- Rit1 (Ras-like without CAAX 1): ISO from ClinVar PMID:23791108
- Rras2 (RAS related 2): ISO from ClinVar PMID:25741868
- Sall1 (spalt-like transcription factor 1): ISO from ClinVar PMID:28492532
- Scn2a (sodium voltage-gated channel alpha subunit 2): ISO from ClinVar PMID:25741868
- Setd5 (SET domain containing 5): ISO from ClinVar PMID:25741868
- Sh3bp4 (SH3-domain binding protein 4): ISO from ClinVar PMID:25741868
- Shoc2 (SHOC2 leucine-rich repeat scaffold protein): ISO from ClinVar PMID:22670144
- Smc3 (structural maintenance of chromosomes 3): ISO from ClinVar PMID:25741868
- Sos1 (SOS Ras/Rac guanine nucleotide exchange factor 1): ISO from ClinVar PMID:16267129; ISO PMID:17143285
- Steep1 (STING1 ER exit protein 1): ISO from ClinVar PMID:25741868
- Tgfb3 (transforming growth factor, beta 3): ISO from ClinVar PMID:25741868
- Tgfbi (transforming growth factor, beta induced): ISO from ClinVar PMID:11923233
- Tmco1 (transmembrane and coiled-coil domains 1): ISO from ClinVar PMID:25741868
- Usp9x (ubiquitin specific peptidase 9, X-linked): ISO from ClinVar PMID:25741868
- Wbp11 (WW domain binding protein 11): ISO from ClinVar PMID:25741868
- Zfp526 (zinc finger protein 526): ISO from ClinVar PMID:25741868

Genes annotated directly: ISO from ClinVar (14):
Arid1a, Bptf, Chd7, Cic, Dnah6, Ep300, Ppp1r13l, Pqbp1, Puf60, Raf1, Scn8a, Sox5, Tgds, Tti2

Further genes annotated to more specific terms (68):
Actn2, Amotl1, Apob, Bmp10, Bmp7, Camk2a, Cfc1, Chd8, Cited2, Creld1, Ctnnb1, Dock1, Epha2, Ephb4, Fgf8, Flnc, Flt4, Foxc1, Foxc2, Foxh1, Gata5, Gdf1, Gja1, Gja5, Hand2,
Hdac2, Hey2, Hira, Igfbp7, Invs, Irx4, Itsn1, Jag1, Kat7, Kdm1a, Kdr, Kif1a, Kmt2d, Map2k2, Map3k7, Med13l, Mgp, Mks1, mt-Co1, mt-Co2, mt-Co3, Mthfd1, Mthfr, Mybpc3, Nf1,
Nipbl, Nkx2-5, Notch1, Nrp1, Ntf3, Ovol2, Phc1, Pms2, Pten, Robo1, Slc39a14, Smarca4, Taf1, Tbx1, Tbx20, Tpm1, Zfpm2, Zmym2
